Gene list: abnormal molar crown morphology
Species: Mus musculus (genes given as human orthologs)
Database: Harmonizome dataset MPO Gene-Phenotype Associations
Description: any structural anomaly of the part of a molar that is covered by enamel (Mammalian Phenotype Ontology, MP_0003932)
Link: http://www.informatics.jax.org/searches/Phat.cgi?id=MP:0003932
Set type: phenotype
Association: gene-phenotype associations from phenotyping studies of knockout mice
Measurement: association by various assays depending on phenotype

Genes (16):
AMBN, AMELY, CHUK, DLX5, EDA, EDARADD, LRP4, LRP6, NECTIN1, NGFR, NKX2-3, OSTM1, RPS6KA3, SOSTDC1, SP6, SPRY2
